centromeric DNA binding (GO:0019237)
Homo sapiens, miEAA, GO Annotations indirect mature

microRNAs (73):
- hsa-let-7b-5p
- hsa-miR-1-3p
- hsa-miR-101-3p
- hsa-miR-124-3p
- hsa-miR-1251-5p
- hsa-miR-1303
- hsa-miR-1321
- hsa-miR-142-5p
- hsa-miR-148a-3p
- hsa-miR-148b-3p
- hsa-miR-149-5p
- hsa-miR-152-3p
- hsa-miR-16-5p
- hsa-miR-181a-5p
- hsa-miR-181b-5p
- hsa-miR-181c-5p
- hsa-miR-181d-5p
- hsa-miR-186-3p
- hsa-miR-18a-3p
- hsa-miR-20a-5p
- hsa-miR-222-3p
- hsa-miR-3136-3p
- hsa-miR-3154
- hsa-miR-3162-5p
- hsa-miR-324-5p
- hsa-miR-34a-5p
- hsa-miR-3675-3p
- hsa-miR-423-3p
- hsa-miR-4262
- hsa-miR-4276
- hsa-miR-4330
- hsa-miR-4484
- hsa-miR-4524a-3p
- hsa-miR-4645-3p
- hsa-miR-4739
- hsa-miR-4756-5p
- hsa-miR-494-3p
- hsa-miR-517-5p
- hsa-miR-545-5p
- hsa-miR-548a-5p
- hsa-miR-548ab
- hsa-miR-548ad-5p
- hsa-miR-548ae-5p
- hsa-miR-548ak
- hsa-miR-548am-5p
- hsa-miR-548ap-5p
- hsa-miR-548aq-5p
- hsa-miR-548ar-5p
- hsa-miR-548as-5p
- hsa-miR-548au-5p
- hsa-miR-548av-5p
- hsa-miR-548ay-5p
- hsa-miR-548b-5p
- hsa-miR-548bb-5p
- hsa-miR-548c-5p
- hsa-miR-548d-5p
- hsa-miR-548h-5p
- hsa-miR-548i
- hsa-miR-548j-5p
- hsa-miR-548k
- hsa-miR-548l
- hsa-miR-548o-5p
- hsa-miR-548w
- hsa-miR-548y
- hsa-miR-559
- hsa-miR-583
- hsa-miR-6075
- hsa-miR-6760-5p
- hsa-miR-6858-3p
- hsa-miR-7113-5p
- hsa-miR-7155-3p
- hsa-miR-8054
- hsa-miR-92a-3p
